Organism: Homo sapiens
Source: Harmonizome dataset GO Molecular Function Annotations 2025
Set type: molecular function
Association: gene-molecular function associations from curated gene annotations
Measurement: association by literature curation

Genes (8):
AQP6, ASIC1, ASIC2, ASIC3, PACC1, PKD1L3, PKD2L1, ZACN

Gene list: pH-gated monoatomic ion channel activity
Link: http://amigo.geneontology.org/amigo/term/GO:0160128
